ALPHAMETHADOL
Homo sapiens, Probes & Drugs

Targets (8):
- GRIN1 (glutamate ionotropic receptor NMDA type subunit 1): cellular pActivity 4.1
- GRIN2A (glutamate ionotropic receptor NMDA type subunit 2A): cellular pActivity 4.5
- GRIN2B (glutamate ionotropic receptor NMDA type subunit 2B): cellular pActivity 4.0
- GRIN2C (glutamate ionotropic receptor NMDA type subunit 2C): cellular pActivity 4.1
- GRIN2D (glutamate ionotropic receptor NMDA type subunit 2D): cellular pActivity 4.3
- OPRD1 (opioid receptor delta 1): biochemical pActivity 6.64
- OPRK1 (opioid receptor kappa 1): biochemical pActivity 6.64
- OPRM1 (opioid receptor mu 1): biochemical pActivity 6.64
